Organism: Xenopus laevis
Source: Gene Ontology annotations
Aspect: biological process
Evidence codes: IEA electronic annotation

Genes annotated directly (2):
- map2k1.S (mitogen-activated protein kinase kinase 1 S homeolog): acts upstream of or within, IEA
- map2k1.L (mitogen-activated protein kinase kinase 1 L homeolog): acts upstream of or within, IEA

GO term: regulation of Golgi inheritance
Any process that modulates the rate, frequency or extent of Golgi inheritance. Golgi inheritance is the partitioning of Golgi apparatus between daughter cells at cell division.
Identifier: GO:0090170
Parent terms: is a regulation of Golgi organization
Regulates: regulates Golgi inheritance
